mucopolysaccharidosis type 1
Homo sapiens, GenCC gene-disease validity submissions

Identifier: MONDO:0001586

Genes (1):
- IDUA (alpha-L-iduronidase): definitive (autosomal recessive, ClinGen) PMID:813230 PMID:1301196; definitive (autosomal recessive, Myriad Women's Health); strong (autosomal recessive, PanelApp Australia) PMID:12865757 PMID:28752568; definitive (autosomal recessive, Natera)
